GO term: molybdenum incorporation into molybdenum-molybdopterin complex
Species: Arabidopsis thaliana
Database: Gene Ontology annotations
Description: The incorporation of molybdenum into a molybdenum-molybdopterin complex.
Identifier: GO:0018315
Synonyms: molybdenum incorporation into metallo-pterin complex
Parent terms: is a metal incorporation into metallo-molybdopterin complex
Aspect: biological process
Evidence codes: IDA direct assay

Genes annotated directly (2):
- ABA3 (molybdenum cofactor sulfurase (LOS5) (ABA3)): acts upstream of or within, IDA PMID:11553608
- CNX7 (co-factor for nitrate, reductase and xanthine dehydrogenase 7): acts upstream of or within, IDA PMID:11553608
